GOBP_NEGATIVE_REGULATION_OF_PROTEIN_CONTAINING_COMPLEX_ASSEMBLY
Homo sapiens, MSigDB 2026.2.Hs, GO biological process

negative regulation of protein-containing complex assembly

Exact source: GO:0031333

Members (135):
ABHD17A, ABHD8, ADD1, ADD2, ADD3, AIDA, ANKRD27, ARFGEF1, ARHGEF7, ASB2, AVIL, BCL11A, CAPG, CAPZA1, CAPZA2, CAPZA3, CAPZB, CARD8, CARMIL1, CARMIL2, CDC42, CDH5, CFL1, CLIP3, CLU,
CPTP, CRACD, CRBN, CRYAB, CSNK1A1, CTNNBIP1, CYRIB, DACT1, DDX3X, DKK1, DR1, DRAP1, DYRK1A, EML2, EP300, EPRS1, EPS8, FAM120A, FBXL2, FLII, GAPDH, GSK3B, GSN, HDAC6, HIP1R,
HMGB1, HSF1, HSPA5, HSPA8, IAPP, IFI16, IFT54, INPP5J, IRGM, ISL1, JAM3, JMJD6, KANK1, KANK2, KANK3, KANK4, KIF14, LAMP2, LCMT1, LMOD1, LMOD2, LMOD3, MAP2, MAPRE1, MEFV,
MIR17, MIR214, MTPN, MYADM, NLRC3, NOP53, OGT, OPRD1, PARK7, PEX5, PRKCD, PRKCZ, PRRT2, PTGER4, PYDC2, PYDC5, RAF1, RDX, RIOK3, RPL13A, SCIN, SLIT2, SNCA, SORL1, SOST,
SOX9, SRC, SSH1, SSH2, SSH3, STMN2, STXBP1, SVIL, SVIP, SYNCRIP, TBCD, TFIP11, THRA, TMC8, TMOD1, TMOD2, TMOD3, TMOD4, TMSB4X, TREM2, TRIM11, TRIM31, TRIM65, TRIOBP, TUBB4A,
TWF1, TWF2, ULK1, VIL1, VILL, VPS35, WASHC2C, ZDHHC12, ZNF827, ZNFX1
